GO term: RNA binding
Organism: Mus musculus
Source: Gene Ontology annotations
Aspect: molecular function
Further genes annotated only to more specific terms: 1469
Evidence codes: EXP inferred from experiment; IBA biological aspect of ancestor; IC inferred by curator; IDA direct assay; IEA electronic annotation; IMP mutant phenotype; IPI physical interaction; ISA sequence alignment; ISO sequence orthology; ISS sequence or structural similarity; NAS non-traceable author statement; RCA reviewed computational analysis; TAS traceable author statement
Binding to an RNA molecule or a portion thereof.
Identifier: GO:0003723
Parent terms: is a nucleic acid binding
Child terms with annotated genes: tRNA binding (64); RNA cap binding (16); regulatory region RNA binding (5); G-quadruplex RNA binding (10); double-stranded RNA binding (80); single-stranded RNA binding (98); mRNA binding (415); 7S RNA binding (7); snRNA binding (851); rRNA binding (75); snoRNA binding (34); RNA modification guide activity (1); ribonuclease P RNA binding (10); misfolded RNA binding (1); RNA stem-loop binding (18); pre-mRNA binding (283); BRE binding (2); telomeric repeat-containing RNA binding (3); regulatory RNA binding (57); pumilio-response element binding (1); telomerase RNA binding (22); primary miRNA binding (10); pre-miRNA binding (11); histone pre-mRNA DCP binding (3); lncRNA binding (41); alpha-aminoacyl-tRNA binding (3)

Genes annotated directly (133):
- Nova2 (NOVA alternative splicing regulator 2): enables, IDA PMID:9789075; IEA; ISO
- Mir27b (microRNA 27b): enables, IDA (has input Gm15290) PMID:28943435
- Ybx3 (Y box protein 3): enables, IDA PMID:12117816
- Trim32 (tripartite motif-containing 32): enables, IDA PMID:19269368
- Bard1 (BRCA1 associated RING domain 1): enables, IEA; ISO (has input Xist) PMID:12419249
- Fbl (fibrillarin): enables, IPI with Snord60 (has input Snord60) PMID:24174535; IEA; IBA
- Sf1 (splicing factor 1): enables, IPI with Miat (has input Miat) PMID:25145264; IEA
- Dhx9 (DExH-box helicase 9): enables, ISS; IBA; ISO
- Hnrnpk (heterogeneous nuclear ribonucleoprotein K): enables, IDA (occurs in brain) PMID:20548952; IDA PMID:20673990; IEA
- Ythdc2 (YTH domain containing 2): enables, IDA PMID:29087293; IEA; IBA
- Baz2a (bromodomain adjacent to zinc finger domain, 2A): enables, IDA PMID:16678107; IDA PMID:18600236; IDA PMID:19578370
- Srsf10 (serine and arginine-rich splicing factor 10): enables, NAS PMID:9774382; IEA; ISS; ISO
- Znfx1 (zinc finger, NFX1-type containing 1): enables, IDA PMID:31685995; IBA
- Cwc15 (CWC15 spliceosome-associated protein): enables, ISS; IBA
- Srsf1 (serine and arginine-rich splicing factor 1): enables, IEA; ISO; ISS
- Zfp36l3 (zinc finger protein 36, C3H type-like 3): enables, IDA PMID:18367448
- Pum2 (pumilio RNA-binding family member 2): enables, IDA PMID:11780640; IEA; ISO
- Adad1 (adenosine deaminase domain containing 1): enables, IDA (has input Prm1) PMID:7543294; IEA
- Igf2bp2 (insulin-like growth factor 2 mRNA binding protein 2): enables, IDA (has input Gm16364) PMID:34750570; IEA
- Unc50 (unc-50 homolog): enables, ISS; ISO; IEA
- Yy1 (YY1 transcription factor): enables, IEA; ISO PMID:21729784
- Hmgb1 (high mobility group box 1): enables, IDA PMID:34210972
- Atxn1 (ataxin 1): enables, IDA PMID:15615787; IEA; IBA
- Hnrnpl (heterogeneous nuclear ribonucleoprotein L): enables, IDA PMID:27315481; IEA
- Ago1 (argonaute RISC catalytic subunit 1): enables, IDA PMID:19536157; IEA; ISO
- Fmr1 (fragile X messenger ribonucleoprotein 1): enables, IDA (has input Abitram) PMID:24349419; IEA; ISO
- Ctcf (CCCTC-binding factor): enables, IDA PMID:23791181
- Dnmt1 (DNA methyltransferase 1): enables, IDA PMID:20573698
- Adarb1 (adenosine deaminase, RNA-specific, B1): enables, IEA; ISO; ISS PMID:12459255
- Tep1 (telomerase associated protein 1): enables, IMP PMID:11027287; IEA
- Npm1 (nucleophosmin 1): enables, IDA PMID:16376875; IBA; IEA; ISO
- Wdhd1 (WD repeat and HMG-box DNA binding protein 1): enables, IDA PMID:21266480
- Jmjd6 (jumonji domain containing 6): enables, IDA PMID:21060799
- Nufip1 (nuclear FMR1 interacting protein 1): enables, IDA PMID:10556305; IEA; ISO
- Wt1 (WT1 transcription factor): enables, IDA PMID:14681305
- Khdc1b (KH domain containing 1B): enables, IDA PMID:20668163; IEA; IBA
- Eif3k (eukaryotic translation initiation factor 3, subunit K): enables, IEA; RCA PMID:15180986
- Nop56 (NOP56 ribonucleoprotein): enables, IPI with Snord60 (has input Snord60) PMID:24174535
- Ppp5c (protein phosphatase 5, catalytic subunit): enables, IDA (has input Six3os1) PMID:21936910
- Ssb (small RNA binding exonuclease protection factor La): enables, IDA PMID:17971306; IEA; ISO
- Lsm14b (LSM family member 14B): enables, IDA PMID:37083226; IEA
- Hnrnpu (heterogeneous nuclear ribonucleoprotein U): enables, IDA PMID:20833368; IPI with Lncbate1 (has input Lncbate1) PMID:25921091; IDA PMID:26244333; IDA PMID:28784777; 3 more
- Bicc1 (BicC family RNA binding protein 1): enables, IDA PMID:34210974; IEA; ISA PMID:11231089
- Mcrip2 (MAPK regulated corepressor interacting protein 2): enables, IDA PMID:34088848
- Nifk (nucleolar protein interacting with the FHA domain of MKI67): enables, IEA; IBA; ISO; ISO PMID:11342549
- Nucleolin (nucleolin multifunctional protein): enables, IDA PMID:17971306; IEA; ISS; ISO
- Cirbp (cold inducible RNA binding protein): enables, IDA PMID:9151692; IEA
- Caprin1 (cell cycle associated protein 1): enables, ISS; IBA; ISO
- Eno1 (enolase 1, alpha non-neuron): enables, IDA (has input Six3os1) PMID:21936910
- Lrpprc (leucine-rich PPR-motif containing): enables, IDA PMID:21880015; IEA
- Zcchc17 (zinc finger, CCHC domain containing 17): enables, TAS PMID:12202495; IBA
- Khdrbs1 (KH domain containing, RNA binding, signal transduction associated 1): enables, IDA PMID:9315629; IEA; ISS; ISO
- Prdm14 (PR domain containing 14): enables, IDA PMID:24268575
- Elavl1 (ELAV like RNA binding protein 1): enables, IEA; ISS; ISO; ISO PMID:21613615
- Cpeb3 (cytoplasmic polyadenylation element binding protein 3): enables, IDA (has input Gria2) PMID:17024188; IEA; ISO
- Nxf7 (nuclear RNA export factor 7): enables, IEA; ISA PMID:11566096
- Mir539 (microRNA 539): enables, IDA PMID:24710105
- Zbed4 (zinc finger, BED type containing 4): enables, IDA PMID:22693546
- Rbm47 (RNA binding motif protein 47): enables, IDA PMID:24916387; IEA; ISO
- Mbnl1 (muscleblind like splicing regulator 1): enables, ISS; IBA; ISO
- Nxf1 (nuclear RNA export factor 1): enables, IDA PMID:11579093; IEA; IBA
- Rbfox1 (RNA binding protein, fox-1 homolog (C. elegans) 1): enables, IDA PMID:27378374; IEA
- Sart3 (squamous cell carcinoma antigen recognized by T cells 3): enables, IEA; ISO PMID:10761712
- Hmgb3 (high mobility group box 3): enables, IDA PMID:19890330
- Apobec3 (apolipoprotein B mRNA editing enzyme, catalytic polypeptide 3): enables, IBA; ISO
- Purb (purine rich element binding protein B): enables, IDA PMID:23723417
- Ybx1 (Y box protein 1): enables, ISS; ISO; IEA
- Ago4 (argonaute RISC catalytic subunit 4): enables, IDA PMID:19536157; IEA
- Cdh2 (cadherin 2): enables, IDA (occurs in embryonic fibroblast) PMID:27783602
- Hnrnpdl (heterogeneous nuclear ribonucleoprotein D-like): enables, IEA; IBA; ISO PMID:10717477
- Pspc1 (paraspeckle protein 1): enables, IDA PMID:19217333; IEA; IBA; ISO
- Brca1 (breast cancer 1, early onset): enables, IEA; ISO (has input Xist) PMID:12419249
- Nova1 (NOVA alternative splicing regulator 1): enables, IDA PMID:27378374; IDA PMID:8558240; IEA
- Pcbp1 (poly(rC) binding protein 1): enables, TAS PMID:10455157; IEA; ISO
- Nr0b1 (nuclear receptor subfamily 0, group B, member 1): enables, IDA PMID:10848616; IEA; ISO
- Tardbp (TAR DNA binding protein): enables, IDA PMID:27378374; IEA; IBA; ISO
- Tsn (translin): enables, IDA PMID:11278549; IDA (occurs in spermatocyte; occurs in testis; has input Nct1) PMID:15987823; IDA (occurs in spermatocyte; occurs in testis; has input Nct2) PMID:15987823; IEA; 1 more
- Auh (AU RNA binding protein/enoyl-coenzyme A hydratase): enables, IDA PMID:10072761; IEA
- Ptbp1 (polypyrimidine tract binding protein 1): enables, IPI with Lncpnky (occurs in nucleus; has input Lncpnky) PMID:25800779; IEA; ISO
- Fus (fused in sarcoma): enables, IDA PMID:27378374; IEA; IBA; ISO; 1 more
- Hnrnpa2b1 (heterogeneous nuclear ribonucleoprotein A2/B1): enables, IPI with Ptgs2os2 (has input EMBL:JX682706) PMID:23907535; IEA; ISS; ISO
- Khdc4 (KH domain containing 4, pre-mRNA splicing factor): enables, IDA (has input Six3os1) PMID:21936910; IEA; ISS; IBA; 1 more
- Parn (poly(A)-specific ribonuclease (deadenylation nuclease)): enables, IEA; ISS; IBA
- Rbfox2 (RNA binding protein, fox-1 homolog (C. elegans) 2): enables, IEA; ISS; ISO; ISS PMID:11401487
- Jakmip1 (janus kinase and microtubule interacting protein 1): enables, ISO PMID:14718537
- Nanos3 (nanos C2HC-type zinc finger 3): enables, IDA PMID:18089289; IEA
- Ago3 (argonaute RISC catalytic subunit 3): enables, IDA PMID:19536157; IEA
- Rbm46 (RNA binding motif protein 46): enables, IDA PMID:25397698; IEA
- Cpeb1 (cytoplasmic polyadenylation element binding protein 1): enables, IDA PMID:17024188; IEA
- Lin28a (lin-28 homolog A): enables, IDA PMID:18292307; IDA PMID:18604195; IDA PMID:23102813; IEA; 1 more
- Pabpn1l (poly(A)binding protein nuclear 1-like): enables, IDA PMID:32558204; IMP PMID:32558204; IEA
- Dazap1 (DAZ associated protein 1): enables, IEA; ISA PMID:11604102
- Rbm45 (RNA binding motif protein 45): enables, IEA; ISS; IBA; ISO; 1 more
- Raly (hnRNP-associated with lethal yellow): enables, IDA PMID:27251289; IEA; IBA
- Taf15 (TATA-box binding protein associated factor 15): enables, IDA PMID:27378374; IEA; ISO PMID:27378374
- Ezh2 (enhancer of zeste 2 polycomb repressive complex 2 subunit): enables, IPI with Hotair (has input Hotair) PMID:21123648; IDA PMID:21936910; IPI with Pinc (occurs in mammary gland epithelial cell; has input Pinc) PMID:22911650; IPI with Carmn (has input Carmn) PMID:26423156; 1 more
- Ddx5 (DEAD box helicase 5): enables, IDA PMID:22665494
- Psma6 (proteasome subunit alpha 6): enables, IDA PMID:10852819; IEA; ISO
- Ang (angiogenin, ribonuclease, RNase A family, 5): enables, IC PMID:8448182
- Rbm20 (RNA binding motif protein 20): enables, IDA PMID:22466703; IEA
- Celf3 (CUGBP, Elav-like family member 3): enables, IPI with Rn7sk (has input Rn7sk) PMID:25145264; IPI with Malat1 (has input Malat1) PMID:25145264; IPI with Miat (has input Miat) PMID:25145264; IEA; 1 more
- Cpeb4 (cytoplasmic polyadenylation element binding protein 4): enables, IDA PMID:17024188; IEA
- Ifit1 (interferon-induced protein with tetratricopeptide repeats 1): enables, IBA; ISO
- A1cf (APOBEC1 complementation factor): enables, TAS PMID:16055734; IEA
- Surf6 (surfeit gene 6): enables, IDA PMID:9548374; IBA
- Vim (vimentin): enables, IPI with Dreh (has input Dreh) PMID:23239537
- Cpsf3 (cleavage and polyadenylation specificity factor 3): enables, IDA PMID:18955505; IBA
- Ddx21 (DExD box helicase 21): enables, IEA; ISS PMID:10860663
- Nabp1 (nucleic acid binding protein 1): enables, IDA PMID:16533169
- Suz12 (SUZ12 polycomb repressive complex 2 subunit): enables, IPI with Pinc (has input Pinc) PMID:22911650; IPI with Bvht (has input Bvht) PMID:23352431; IPI with Carmn (has input Carmn) PMID:26423156
- Qki (quaking, KH domain containing RNA binding): enables, TAS PMID:11892011; IEA
- Rbbp7 (retinoblastoma binding protein 7, chromatin remodeling factor): enables, IPI with Pinc (occurs in mammary gland epithelial cell; has input Pinc) PMID:22911650
- Rbm15 (RNA binding motif protein 15): enables, IDA PMID:25468569; IEA; ISO
- Ddx60 (DExD/H box helicase 60): enables, IDA PMID:21791617
- Ifit1bl1 (interferon induced protein with tetratricpeptide repeats 1B like 1): enables, IBA; ISO
- Hnrnpab (heterogeneous nuclear ribonucleoprotein A/B): enables, IPI with Ptgs2os2 (occurs in bone marrow macrophage; has input EMBL:JX682706) PMID:23907535; IEA; IBA
- Cpsf6 (cleavage and polyadenylation specific factor 6): contributes to, IEA; ISO | enables, IEA
- Nudt21 (nudix hydrolase 21): contributes to, IEA; ISO
- Ago2 (argonaute RISC catalytic subunit 2): enables, IDA PMID:19536157; IEA
- Ooep (oocyte expressed protein): enables, IDA PMID:18191828; IEA; IBA
- Ro60 (Ro60, Y RNA binding protein): enables, IDA PMID:14680639; IEA; ISO; IBA
- Alyref (Aly/REF export factor): enables, IDA PMID:10786854; IEA
- Smarce1 (SWI/SNF related BAF chromatin remodeling complex subunit E1): enables, IDA (has input Six3os1) PMID:21936910
- Stau1 (staufen double-stranded RNA binding protein 1): enables, IDA PMID:12843282
- Alyref2 (Aly/REF export factor 2): enables, IDA PMID:10786854; EXP PMID:17000901; EXP PMID:24550725; IEA
- Tert (telomerase reverse transcriptase): enables, IPI with RNAcentral:URS00004416C5_9606 PMID:16507993; IEA; ISO
- Tra2a (transformer 2 alpha): enables, IEA; ISS PMID:11401487
- Prkcsh (protein kinase C substrate 80K-H): enables, IDA (has input Grin1) PMID:16706842
- Park7 (Parkinson disease (autosomal recessive, early onset) 7): enables, TAS PMID:11223268
- Eya1 (EYA transcriptional coactivator and phosphatase 1): enables, IDA (has input Six3os1) PMID:21936910
- Cstf2t (cleavage stimulation factor, 3' pre-RNA subunit 2, tau): enables, IDA PMID:11113135; IEA
- Srsf3 (serine and arginine-rich splicing factor 3): enables, TAS PMID:19159640; IEA; ISS; ISO
- Pax6 (paired box 6): enables, IDA (has input Paupar) PMID:24488179

Genes annotated directly: enables, IEA (282):
Yars2, Trmt1l, Ythdf2, Nanos2, Ankrd17, Ppie, Sfswap, Farsb, Pusl1, Mrpl1, Eif1ad12, Papolb, Pus7, Slbp, Trub2, Fubp1, Atxn2l, Rbm24, Larp6, Srsf9, Gm382, Eif1ad19, Eif2d, Rbms3, Thumpd3,
Dnajc17, Rbm38, Rbm28, Pus10, Pabpc4l, Rbm25, Eif1ad14, Ppargc1a, Elavl2, Pcbp3, Lrrc47, Rpl8, Snrpn, Lsm11, Khdc3, Larp1b, Uhmk1, U2af1, Mrm3, Eif4g3, Eif1ax, Dazl, Poldip3, Adar, Eif4e2,
Zcchc3, Msi2, Dgcr8, Papolg, Cpsf4, Safb2, Dis3l2, Khsrp, Rbm22, Ddx54, Rps15, Hnrnpm, Pus1, Mrpl24, Rnaset2b, Eif4g1, Eif1ad, Rnps1, Mrps5, Celf4, Rbm14, Rpusd3, Srsf4, Eif1ad16, Rbm11,
Ptbp3, Rbms2, Imp3, Alyreffm10, Edc3, Nip7, Rbmxl2, Eif4e1b, Nop2, Pus7l, Igf2bp3, Snrnp35, Mrpl21, Piwil1, Cpsf4l, Gemin6, Alyreffm3, Zrsr2, Akap1, Cnot4, Hbp1, Snrpe, Synj2, Samd4b, Elavl4,
Gpbp1, Tdrkh, Rpusd2, Mex3d, Dcp2, Boll, U2af2, Srsf7, Snrpd2, Pop4, N4bp1, Alyreffm1, Thumpd2, Zfp106, Rpusd1, Trmt1, Rps20, Lsm4, Mcts1, Zcrb1, Echdc2, Rnaseh2a, Eif5a2, Alkbh8, Rexo5,
Nanos1, Khdrbs2, Ddx43, Rnaset2a, Sf3a3, Gpbp1l1, Zc3h6, Naa38, Rbm44, Hnrnpll, Rbm8a, Rbmx2, Pnpt1, Samd4, Mtrex, Pabpc2, Fxr2, Eif3c, Rbm4b, Rdm1, Hnrnpa3, Sf3b6, Rbpms2, Trub1, Pprc1,
Lsm8, Msi1, Ddx50, Nsun6, Hnrnph3, G3bp1, Rbm39, Eif1ad13, Upf2, Spen, Srek1, Pum3, Lsm1, Eif1ad11, Eif2s1, Elavl3, Atxn2, Casc3, Eif1ad7, Celf6, Enox2, Ncbp1, Fubp3, Esrp2, Alyreffm5,
Ppil4, Nxf3, Exosc1, Lsm12, Syncrip, Trnt1, Rbms1, Pcbp4, Eif1a, Rbm17, U2af1l4, Mrm1, Eif4e, Rbm42, Pno1, Srsf19, Mif4gd, Slirp, Rpl26, G3bp2, Rpusd4, Ctif, Safb, Ankhd1, Papola,
Dppa5a, Cherp, Myef2, Rps2, Rbm8a2, Eif1ad4, Zrsr2-ps1, Sf3b4, Eif1ad15, Tarbp1, Rbfox3, Zc3h8, Eif1ad18, Dnd1, Ptbp2, Ddx55, Paip1, Rbm3, Dis3, Ppargc1b, Krr1, Pan3, Setd1b, Rbm41, Ascc1,
Pabpc1l, Ythdf1, Hdlbp, Eif1ad3, Sltm, Rnpc3, Piwil4, Pabpc4, Enox1, Rps9, Rbm43, Mcts2, Cpsf7, Celf5, Lsm14a, Adarb2, Srp68, Zfp638, Piwil2, Eif4e3, Tnrc6c, Eif4g2, Skic2, Nop58, Ubr5,
Synj1, Pabpc5, Hnrnpr, Hnrnpa0, Tial1, Puf60, Srsf2, Thumpd1, Eral1, Srsf11, Akap17b, Snrpb2, Lsm10, Rps5, Marf1, Rps4x, Eif1ad17, Gemin7, Mthfsd, Dis3l, Prpf8, Pus3, Adad2, Trnau1ap, Rps18,
Cpeb2, Lsm2, Cstf2, Rbmyf4, Pabpn1, Esrp1, Ddx1

Genes annotated directly: enables, IEA; ISS; IBA; ISO (12):
- Cwc22 (CWC22 spliceosome-associated protein)
- Hnrnpd (heterogeneous nuclear ribonucleoprotein D)
- Hnrnph1 (heterogeneous nuclear ribonucleoprotein H1)
- Mov10 (Mov10 RISC complex RNA helicase)
- Naf1 (nuclear assembly factor 1 ribonucleoprotein)
- Nufip2 (nuclear FMR1 interacting protein 2)
- Ramac (RNA guanine-7 methyltransferase activating subunit)
- Rbm12 (RNA binding motif protein 12)
- Rbm33 (RNA binding motif protein 33)
- Scaf4 (SR-related CTD-associated factor 4)
- Sf3a1 (splicing factor 3a, subunit 1)
- Upf1 (UPF1 RNA helicase and ATPase)

Genes annotated directly: enables, IEA; ISS; ISO (17):
- Adat1 (adenosine deaminase, tRNA-specific 1)
- Celf1 (CUGBP, Elav-like family member 1)
- Ighmbp2 (immunoglobulin mu DNA binding protein 2)
- Khdrbs3 (KH domain containing, RNA binding, signal transduction associated 3)
- Nelfe (negative elongation factor complex member E, Rdbp)
- Rbm15b (RNA binding motif protein 15B)
- Rbm4 (RNA binding motif protein 4)
- Rbm7 (RNA binding motif protein 7)
- Rbmxl1 (RNA binding motif protein, X-linked like-1)
- Rbpms (RNA binding protein gene with multiple splicing)
- Scaf8 (SR-related CTD-associated factor 8)
- Setd1a (SET domain containing 1A)
- Snrnp70 (small nuclear ribonucleoprotein 70 (U1))
- Snrpa (small nuclear ribonucleoprotein polypeptide A)
- Srsf6 (serine and arginine-rich splicing factor 6)
- Tut1 (terminal uridylyl transferase 1, U6 snRNA-specific)
- Ythdc1 (YTH domain containing 1)

Genes annotated directly: enables, ISO (19):
- Qars1 (glutaminyl-tRNA synthetase 1)
- Ddx25 (DEAD box helicase 25)
- Hmga1 (high mobility group AT-hook 1)
- Usp17le (ubiquitin specific peptidase 17-like E)
- Nol12 (nucleolar protein 12)
- Pcp4 (Purkinje cell protein 4)
- Ifit1bl2 (interferon induced protein with tetratricopeptide repeats 1B like 2)
- Usp17lb (ubiquitin specific peptidase 17-like B)
- Usp17ld (ubiquitin specific peptidase 17-like D)
- Secisbp2 (SECIS binding protein 2)
- Usp17la (ubiquitin specific peptidase 17-like A)
- Csdc2 (cold shock domain containing C2, RNA binding)
- Gemin5 (gem nuclear organelle associated protein 5)
- Stat3 (signal transducer and activator of transcription 3)
- Zc3hav1 (zinc finger CCCH type, antiviral 1)
- Heca (hdc homolog, cell cycle regulator)
- Sf3b1 (splicing factor 3b, subunit 1)
- Usp17lc (ubiquitin specific peptidase 17-like C)
- Srp19 (signal recognition particle 19)

Genes annotated directly: enables, ISS; ISO (4):
Rad51ap1, Mki67, Ddx3x, Ccdc9

Genes annotated directly: enables, IEA; ISO (55):
- Celf2 (CUGBP, Elav-like family member 2)
- Ddx39a (DEAD box helicase 39a)
- Ddx42 (DEAD box helicase 42)
- Dhx36 (DEAH-box helicase 36)
- Dkc1 (dyskeratosis congenita 1, dyskerin)
- Drg2 (developmentally regulated GTP binding protein 2)
- Drosha (drosha, ribonuclease type III)
- Dusp11 (dual specificity phosphatase 11 (RNA/RNP complex 1-interacting))
- Eif3a (eukaryotic translation initiation factor 3, subunit A)
- Eif3b (eukaryotic translation initiation factor 3, subunit B)
- Eif3d (eukaryotic translation initiation factor 3, subunit D)
- Eif3g (eukaryotic translation initiation factor 3, subunit G)
- Eif5a (eukaryotic translation initiation factor 5A)
- Fxr1 (FMR1 autosomal homolog 1)
- Gar1 (GAR1 ribonucleoprotein)
- Gm7324 (predicted gene 7324)
- Hnrnpa1 (heterogeneous nuclear ribonucleoprotein A1)
- Hsp90b1 (heat shock protein 90, beta (Grp94), member 1)
- Ifih1 (interferon induced with helicase C domain 1)
- Igf2bp1 (insulin-like growth factor 2 mRNA binding protein 1)
- Mepce (methylphosphate capping enzyme)
- Mex3a (mex3 RNA binding family member A)
- Mex3b (mex3 RNA binding family member B)
- Mex3c (mex3 RNA binding family member C)
- Nhp2 (NHP2 ribonucleoprotein)
- Nop10 (NOP10 ribonucleoprotein)
- Nxf2 (nuclear RNA export factor 2)
- Pabpc1 (poly(A) binding protein, cytoplasmic 1)
- Pabpc6 (poly(A) binding protein, cytoplasmic 6)
- Pcbp2 (poly(rC) binding protein 2)
- Phf5a (PHD finger protein 5A)
- Ppp1r21 (protein phosphatase 1, regulatory subunit 21)
- Pum1 (pumilio RNA-binding family member 1)
- Ramacl (RNA guanine-7 methyltransferase activating subunit like)
- Rangap1 (RAN GTPase activating protein 1)
- Rbmx (RNA binding motif protein, X chromosome)
- Rbmy (RNA binding motif protein, Y chromosome)
- Rbmyf1 (RNA binding motif protein Y-linked family member 1)
- Rbmyf6 (RNA binding motif protein Y-linked family member 6)
- Rbmyf9 (RNA binding motif protein Y-linked family member 9)
- Rc3h2 (ring finger and CCCH-type zinc finger domains 2)
- Rps3 (ribosomal protein S3)
- Serbp1 (serpine1 mRNA binding protein 1)
- Sf3b5 (splicing factor 3b, subunit 5)
- Smg6 (SMG6 nonsense mediated mRNA decay factor)
- Snd1 (staphylococcal nuclease and tudor domain containing 1)
- Snrpb (small nuclear ribonucleoprotein B)
- Srsf5 (serine and arginine-rich splicing factor 5)
- Tia1 (cytotoxic granule-associated RNA binding protein 1)
- Tra2b (transformer 2 beta)
- Whr1 (winged helix repair factor 1)
- Ythdf3 (YTH N6-methyladenosine RNA binding protein 3)
- Zbtb48 (zinc finger and BTB domain containing 48)
- Zc3h12a (zinc finger CCCH type containing 12A)
- Zc3h4 (zinc finger CCCH-type containing 4)

Genes annotated directly: enables, IBA (82):
- Exosc6 (exosome component 6)
- Gpatch1 (G patch domain containing 1)
- Rpl3 (ribosomal protein L3)
- Tdrd9 (tudor domain containing 9)
- Hnrnpul1 (heterogeneous nuclear ribonucleoprotein U-like 1)
- Ifit3b (interferon-induced protein with tetratricopeptide repeats 3B)
- Rpp30 (ribonuclease P/MRP 30 subunit)
- Dhx34 (DExH-box helicase 34)
- Dhx32 (DEAH-box helicase 32 (putative))
- Pym1 (PYM homolog 1, exon junction complex associated factor)
- Wbp4 (WW domain binding protein 4)
- Dhx16 (DEAH-box helicase 16)
- Prpf40b (pre-mRNA processing factor 40B)
- Fastkd5 (FAST kinase domains 5)
- Nup98 (nucleoporin 98)
- Rpl4 (ribosomal protein L4)
- Exosc5 (exosome component 5)
- Setx (senataxin)
- Fastkd1 (FAST kinase domains 1)
- Tdrd3 (tudor domain containing 3)
- Rpl13 (ribosomal protein L13)
- Eif3i (eukaryotic translation initiation factor 3, subunit I)
- Dars1 (aspartyl-tRNA synthetase 1)
- Fastkd2 (FAST kinase domains 2)
- Srrt (serrate RNA effector molecule homolog (Arabidopsis))
- Rpl3l (ribosomal protein L3-like)
- Fastk (Fas-activated serine/threonine kinase)
- Ifit3 (interferon-induced protein with tetratricopeptide repeats 3)
- Abt1 (activator of basal transcription 1)
- Zgrf1 (zinc finger, GRF-type containing 1)
- Rpl22l1 (ribosomal protein L22 like 1)
- Rps10 (ribosomal protein S10)
- Prpf40a (pre-mRNA processing factor 40A)
- Snrnp200 (small nuclear ribonucleoprotein 200 (U5))
- Dhx40 (DEAH-box helicase 40)
- Tbrg4 (transforming growth factor beta regulated gene 4)
- Brix1 (BRX1, biogenesis of ribosomes)
- Eif1b (eukaryotic translation initiation factor 1B)
- Dhx35 (DEAH-box helicase 35)
- Zc3h10 (zinc finger CCCH type containing 10)
- Helz (helicase with zinc finger domain)
- Aqr (aquarius)
- Hars1 (histidyl-tRNA synthetase 1)
- Apobec2 (apolipoprotein B mRNA editing enzyme, catalytic polypeptide 2)
- Npm3 (nucleoplasmin 3)
- Tsnax (translin-associated factor X)
- Hars2 (histidyl-tRNA synthetase 2)
- Eif1 (eukaryotic translation initiation factor 1)
- Ascc3 (activating signal cointegrator 1 complex subunit 3)
- Tsr1 (TSR1 20S rRNA accumulation)
- Dqx1 (DEAQ RNA-dependent ATPase)
- Rrp12 (ribosomal RNA processing 12 homolog)
- Prrc2a (proline-rich coiled-coil 2A)
- Dhx57 (DExH-box helicase 57)
- Rpl22 (ribosomal protein L22)
- Zcchc7 (zinc finger, CCHC domain containing 7)
- Rpp25 (ribonuclease P/MRP 25 subunit)
- Strap (serine/threonine kinase receptor associated protein)
- Sec63 (SEC63 homolog, protein translocation regulator)
- Mbnl2 (muscleblind like splicing factor 2)
- Ebna1bp2 (EBNA1 binding protein 2)
- Pnldc1 (poly(A)-specific ribonuclease (PARN)-like domain containing 1)
- Nelfcd (negative elongation factor complex member C/D, Th1l)
- Dna2 (DNA replication helicase/nuclease 2)
- Mbnl3 (muscleblind like splicing factor 3)
- Rpp25l (ribonuclease P/MRP 25 subunit-like)
- Gtpbp4 (GTP binding protein 4)
- Apobec1 (apolipoprotein B mRNA editing enzyme, catalytic polypeptide 1)
- Mrps9 (mitochondrial ribosomal protein S9)
- Rpl11 (ribosomal protein L11)
- Hnrnpul2 (heterogeneous nuclear ribonucleoprotein U-like 2)
- Ifit2 (interferon-induced protein with tetratricopeptide repeats 2)
- Xrn2 (5'-3' exoribonuclease 2)
- Rpl6 (ribosomal protein L6)
- Exosc4 (exosome component 4)
- Prrc2c (proline-rich coiled-coil 2C)
- Dhx29 (DExH-box helicase 29)
- Npm2 (nucleophosmin/nucleoplasmin 2)
- Dhx8 (DEAH-box helicase 8)
- Aicda (activation-induced cytidine deaminase)
- Fastkd3 (FAST kinase domains 3)
- Esf1 (ESF1 nucleolar pre-rRNA processing protein homolog)

Genes annotated directly: enables, ISS; IEA; ISO (17):
- Dhx30 (DExH-box helicase 30)
- Casp7 (caspase 7)
- Shfl (shiftless antiviral inhibitor of ribosomal frameshifting)
- Endou (endonuclease, polyU-specific)
- Mettl16 (methyltransferase 16, N6-methyladenosine)
- Gtpbp8 (GTP-binding protein 8 (putative))
- Gpkow (G patch domain and KOW motifs)
- Lin28b (lin-28 homolog B)
- Mdh2 (malate dehydrogenase 2, NAD (mitochondrial))
- Rpf1 (ribosome production factor 1 homolog)
- Ager (advanced glycosylation end product-specific receptor)
- Xrcc5 (X-ray repair complementing 5)
- Rnmt (RNA (guanine-7-) methyltransferase)
- Samhd1 (SAM domain and HD domain, 1)
- Kin (Kin17 DNA and RNA binding protein)
- Patl1 (protein associated with topoisomerase II homolog 1 (yeast))
- Crnkl1 (crooked neck pre-mRNA splicing factor 1)

Genes annotated directly: enables, ISO; IEA (6):
- Aco1 (aconitase 1)
- Eef2 (eukaryotic translation elongation factor 2)
- Hspa8 (heat shock protein family A (Hsp70) member 8)
- Ireb2 (iron responsive element binding protein 2)
- Prpf6 (pre-mRNA splicing factor 6)
- Sin3a (SIN3 transcription regulator family member A)

Genes annotated directly: enables, IEA; IBA; ISO (7):
- Cwc22rt3 (CWC22 spliceosome-associated protein, retrotransposed 3)
- Dzip3 (DAZ interacting protein 3, zinc finger)
- Grsf1 (G-rich RNA sequence binding factor 1)
- Hnrnpc (heterogeneous nuclear ribonucleoprotein C)
- Snrpd3 (small nuclear ribonucleoprotein D3)
- Snrpf (small nuclear ribonucleoprotein polypeptide F)
- Zbp1 (Z-DNA binding protein 1)

Genes annotated directly: enables, IEA; IBA (54):
- Rbm12b2 (RNA binding motif protein 12 B2)
- Hnrnph2 (heterogeneous nuclear ribonucleoprotein H2)
- Sugp2 (SURP and G patch domain containing 2)
- Htatsf1 (HIV TAT specific factor 1)
- Nom1 (nucleolar protein with MIF4G domain 1)
- Eif4b (eukaryotic translation initiation factor 4B)
- Nono (non-POU-domain-containing, octamer binding protein)
- Rpl7a (ribosomal protein L7A)
- Hnrnpf (heterogeneous nuclear ribonucleoprotein F)
- Smndc1 (survival motor neuron domain containing 1)
- Ralyl (RALY RNA binding protein-like)
- Rsl1d1 (ribosomal L1 domain containing 1)
- Rbm6 (RNA binding motif protein 6)
- Rbm26 (RNA binding motif protein 26)
- Rbm10 (RNA binding motif protein 10)
- Atxn1l (ataxin 1-like)
- Khdc1c (KH domain containing 1C)
- Sfpq (splicing factor proline/glutamine rich (polypyrimidine tract binding protein associated))
- Eif4h (eukaryotic translation initiation factor 4H)
- Rbm5 (RNA binding motif protein 5)
- Habp4 (hyaluronic acid binding protein 4)
- Rbm34 (RNA binding motif protein 34)
- Nol8 (nucleolar protein 8)
- Rbm12b1 (RNA binding motif protein 12 B1)
- Rpl19 (ribosomal protein L19)
- Rpl7l1 (ribosomal protein L7-like 1)
- Wdr75 (WD repeat domain 75)
- Sugp1 (SURP and G patch domain containing 1)
- Snrpd1 (small nuclear ribonucleoprotein D1)
- Rpl7 (ribosomal protein L7)
- Raver1 (ribonucleoprotein, PTB-binding 1)
- Matr3 (matrin 3)
- Larp7 (La ribonucleoprotein 7, transcriptional regulator)
- Lsm6 (LSM6 homolog, U6 small nuclear RNA and mRNA degradation associated)
- Raver2 (ribonucleoprotein, PTB-binding 2)
- Rpl30 (ribosomal protein L30)
- Nop9 (NOP9 nucleolar protein)
- Rbm27 (RNA binding motif protein 27)
- Rbm19 (RNA binding motif protein 19)
- U2surp (U2 snRNP-associated SURP domain containing)
- Rbm18 (RNA binding motif protein 18)
- Helz2 (helicase with zinc finger 2, transcriptional coactivator)
- Dicer1 (dicer 1, ribonuclease type III)
- Exosc3 (exosome component 3)
- Rpl14 (ribosomal protein L14)
- Pcid2 (PCI domain containing 2)
- Fbll1 (fibrillarin-like 1)
- Smn1 (survival motor neuron 1)
- Ewsr1 (Ewing sarcoma breakpoint region 1)
- Cpsf2 (cleavage and polyadenylation specific factor 2)
- Snu13 (SNU13 homolog, small nuclear ribonucleoprotein (U4/U6.U5))
- Khdc1a (KH domain containing 1A)
- Exosc2 (exosome component 2)
- Rpl10a (ribosomal protein L10A)

Genes annotated directly: enables, IBA; IEA; ISO (5):
- C1d (C1D nuclear receptor co-repressor)
- Dhx15 (DEAH-box helicase 15)
- Rnasel (ribonuclease L (2', 5'-oligoisoadenylate synthetase-dependent))
- Rps16 (ribosomal protein S16)
- Zcchc8 (zinc finger, CCHC domain containing 8)

Genes annotated directly: enables, IBA; IEA (5):
Larp1, Mov10l1, Rae1, Xpo5, Xrn1

Genes annotated directly: contributes to, IBA | enables, IEA (4):
Lsm3, Lsm5, Lsm7, Snrpg

Genes annotated directly: enables, ISS (4):
- Exd1 (exonuclease 3'-5' domain containing 1)
- Patl2 (protein associated with topoisomerase II homolog 2 (yeast))
- Rps14 (ribosomal protein S14)
- Pgcka1 (PDCD10 and GCKIII kinases associated 1)

Genes annotated directly: enables, ISS; IBA; IEA; ISO (4):
Mtres1 Rtraf Son Wrap53

Shown not to apply (2):
- Ncbp2 (nuclear cap binding protein subunit 2)
- Srrm1 (serine/arginine repetitive matrix 1): enables, ISO PMID:9531537

Complexes and other annotated entities (1):
- NoRC chromatin remodelling complex: enables, IDA PMID:16678107
